Pathway: Hedgehog
Species: Homo sapiens
Database: Institute of Bioinformatics, Enrichment Map gene sets

Genes (24):
- KIF7 (kinesin family member 7)
- MED12 (mediator complex subunit 12)
- ARRB2 (arrestin beta 2)
- HEL2
- SAP18 (Sin3A associated protein 18)
- SHH (sonic hedgehog signaling molecule)
- DHH (desert hedgehog signaling molecule)
- SMO (smoothened, frizzled class receptor)
- CDK8 (cyclin dependent kinase 8)
- PTCH1 (patched 1)
- MED1 (mediator complex subunit 1)
- PTCH2 (patched 2)
- BOC (BOC cell adhesion associated, oncogene regulated)
- HHIP (hedgehog interacting protein)
- CCNB1 (cyclin B1)
- GLI3 (GLI family zinc finger 3)
- MED23 (mediator complex subunit 23)
- GRK2 (G protein-coupled receptor kinase 2)
- KIF27 (kinesin family member 27)
- SUFU (SUFU negative regulator of hedgehog signaling)
- IHH (Indian hedgehog signaling molecule)
- MED6 (mediator complex subunit 6)
- DYRK1A (dual specificity tyrosine phosphorylation regulated kinase 1A)
- GAS1 (growth arrest specific 1)
